sensitive to purvalanol A
Schizosaccharomyces pombe, PomBase single-locus phenotype annotations

A phenotype observed in the vegetative growth phase of the life cycle in which cells show increased sensitivity to purvalanol A. Cells stop growing (and may die) at a concentration of purvalanol A that allows wild type cells to grow.

Identifier: FYPO:0001692
Synonyms: hypersensitive to purvalanol A; sensitive to purvalanol A during vegetative growth
Parent terms: is a increased sensitivity to chemical during vegetative growth

Genes whose perturbation gives this phenotype (3):
- prt1 (transcription factor): prt1delta (deletion, cell growth assay) PMID:22840777
- caf5 (plasma membrane spermine family transmembrane transporter Caf5): caf5delta (deletion, cell growth assay) PMID:22840777
- bfr1 (plasma membrane brefeldin A efflux transporter Bfr1): bfr1delta (deletion, cell growth assay) PMID:22840777
